Organism: Homo sapiens
Source: GeneSigDB
Tissue: Breast
Study organism: Human
Platform: Custom cDNA Array
Source paper: PMID 15171711, Table11

Genes (332):
ABCE1, ABCG1, ACHE, ACLY, ACTG1, ACTN1, ADCY3, ADTRP, AGR2, AKAP1, AL109749.1, ALYREF, AMD1, AMZ2, ANP32B, ANXA2, ANXA9, APOD, AREG, ARL3, ARSB, ATP2A3, ATP5MC3, ATP5MG, ATP9A,
AURKA, AURKB, AZIN1, BAG1, BAK1, BAMBI, BANF1, BIRC5, BLVRB, BUB1B, C1QBP, CACYBP, CCDC6, CCND1, CCNG2, CCT3, CCT4, CCT5, CCT7, CD44, CDC123, CDC20, CDC25C, CDK1, CEACAM6,
CENPA, CITED2, CKS2, CLDN4, COPA, COPS3, COX6C, CPT2, CREBBP, CSTF2, CTSD, CXCL12, CYP1A1, DDI2, DDX39A, DHRS2, DKC1, DNAJA1, DNTTIP2, DTYMK, DUT, EEF1B2, EFNA1, EGR1, EGR3,
EIF1AY, EIF2S1, EIF3B, EIF4A1, EIF5, EIF6, ELOVL5, ERBB3, EXO1, EXOSC10, F12, FAM107B, FDFT1, FDPS, FEN1, FKBP4, FKBP5, FNBP1, FOS, FOXC1, FOXF1, FOXJ2, FOXM1, FXYD2, G6PD,
GATD3, GFRA1, GLA, GNL1, GOT2, GSTO1, GTF2H2C, GTF3A, H2AZ1, H2AZ2, HAT1, HAX1, HBP1, HCCS, HGS, HIP1R, HLX, HMGB1, HMGB2, HMGCR, HNRNPA1, HNRNPA2B1, HNRNPR, HSP90AB1, HSP90B1,
HSPA1B, HSPA5, HSPA6, HSPA8, HSPA9, HSPD1, HYOU1, IDS, IER3, IFI6, IFT122, IGFBP4, IGFBP5, IKBIP, IL36R, ILF2, IMP4, IMPDH2, IRF9, ITGAE, ITGB1BP1, JUN, KCND3, KDSR, KIF20A,
KIF22, KIF2C, KLF10, KPNA2, KPNB1, LDHA, LGALS1, LIMA1, LMAN2, LRRC59, LTF, MAD2L1, MARS1, MCM2, MCM7, ME1, MEGF8, MESD, MEST, MRPL3, MRPS14, MT1B, MT1X, MTFP1, MTHFD1,
MTHFD2, MTM1, MUC1, MVK, MYB, MYBL2, MYC, MYH11, MYO1B, N4BP3, NCAPH, NHERF1, NME1, NOLC1, NOP56, NPM1, NRAS, NRP1, NUCLEOLIN, NUDT1, NUP88, NUP93, NXF1, OLFM1, OPHN1,
PA2G4, PAICS, PARP1, PCGF3, PCK2, PCLAF, PCM1, PDCD5, PDIA4, PDLIM5, PFKP, PGAM1, PGC, PGM5, PKM, PLEKHF2, PLK1, PLOD2, PMAIP1, PNP, PPIA, PPIB, PRC1, PRDX1, PRMT5,
PSMA4, PSMB3, PSMB6, PSMC4, PSMD11, PSMD8, PSME3, PTDSS1, PTTG1, RAB9B, RAD51, RAD51C, RAN, RANBP1, RBBP6, REEP3, RERG, RFC5, RPA3, RPS3, RPSA, RRM1, RSAD2, RXRA, SCARF1,
SEC23B, SEC61B, SERPINA3, SERPINA5, SERPINB6, SF3B3, SFPQ, SHMT2, SLC12A2, SLC16A6, SLC25A5, SLC26A2, SLC38A1, SLC39A4, SLC3A2, SLC67A1-AS, SLC7A5, SNRPA, SNRPB, SNRPE, SNRPF, SNRPG, SOCS3, SORD, SPCS2,
SQLE, SRSF1, SRSF7, STC2, STIP1, STXBP1, SYNCRIP, SYTL2, TAF9, TAPBP, TCERG1, TCF7, TFF1, TIMELESS, TIMM17A, TK1, TKT, TMED2, TMPO, TMSB10, TNPO1, TPBG, TPD52L1, TPI1, TPM3,
TRA2A, TRA2B, TRAP1, TRIP13, TSEN15, TSN, TTC3, TUBA4A, TUBB2A, TUBG1, TULP1, TXNIP, UBE2S, UCK2, UMPS, UNG, VARS1, VGF, VRK1, WARS1, WDR43, XAF1, XPOT, YARS1, YBX1,
YPEL3, YWHAH, ZFYVE26, ZNF217, ZNF33A, ZNF703, ZWINT

Signature: Breast_Cicatiello04_344genes
Table 1 Summary of the estrogen-mediated gene expression changes detected by gene expression profiling with cDNA microarrays in ZR-75ú1 human breast cancer cells
